Disease: neonatal diabetes mellitus
Species: Rattus norvegicus
Database: Rat Genome Database disease ontology annotations
Description: A diabetes mellitus that is characterized by hyperglycemia occurring within the first 6 months of life.
Identifier: DOID:11717
Synonyms: diabetes mellitus syndrome in newborn infant; neonatal diabetes
Parent terms: is a Infant, Newborn, Diseases; is a diabetes mellitus
Child terms with annotated genes: transient neonatal diabetes mellitus (8); neonatal diabetes mellitus with congenital hypothyroidism (1); permanent neonatal diabetes mellitus (11); Developmental Delay, Epilepsy, and Neonatal Diabetes (1)
Evidence codes: ISO sequence orthology; ISS sequence or structural similarity

Genes annotated directly (6):
- Abcc8 (ATP binding cassette subfamily C member 8): ISO from ClinVar PMID:16199547
- Gck (glucokinase): ISO from ClinVar PMID:27269892
- Ins2 (insulin 2): ISS from MouseDO
- Kcnj11 (potassium inwardly-rectifying channel, subfamily J, member 11): ISO from ClinVar PMID:10338089
- Pdx1 (pancreatic and duodenal homeobox 1): ISO from ClinVar PMID:25741868
- Sbds (Sbds, ribosome maturation factor): ISO from ClinVar PMID:12496757

Further genes annotated to more specific terms (11):
Glis3, Ins1, Kmt2d, Lig1, Plagl1, Ptf1a, Slc19a2, Slc29a3, Tcf4, Th, Zfp57
